Phenotype: chemical compound accumulation: decreased (2'-deoxyribonucleoside 5'-triphosphate(4-))
Species: Saccharomyces cerevisiae S288C
Database: Saccharomyces Genome Database phenotype annotations
Parent terms: is a chemical compound accumulation: decreased

Genes whose perturbation gives this phenotype (1):
- FHL1 (Fhl1p): null, heterozygous diploid, Levels of all dNTPs significantly decreased PMID:28495531
